# Ttc39b

Organism: Mus musculus
Source: miEAA, NPInter mature

microRNAs (3):
mmu-miR-21a-3p, mmu-miR-125b-2-3p, mmu-miR-335-3p
